MAPK cascade
Dictyostelium discoideum, Gene Ontology annotations

An intracellular protein kinase cascade containing at least a MAP kinase (MAPK). It starts with the activation of a MAP3K, and the consecutive activation of a MPK2K and a MAPK. The cascade can also contain an additional tier: the upstream MAP4K. The kinases in each tier phosphorylate and activate the kinase in the downstream tier to transmit a signal within a cell.

Identifier: GO:0000165
Synonyms: MAP kinase cascade; MAP kinase kinase kinase cascade; MAPK signal transduction; MAPKKK cascade; mitogen-activated protein kinase cascade
Parent terms: is a intracellular signaling cassette
Child terms with annotated genes: ERK1 and ERK2 cascade (5)
Aspect: biological process
Evidence codes: IBA biological aspect of ancestor; IEA electronic annotation; IMP mutant phenotype

Genes annotated directly (9):
- dagA (PH domain-containing protein): involved in, IMP PMID:9020088
- gefA (Ras guanine nucleotide exchange factor): involved in, IMP PMID:9020088
- gpaD (G-protein subunit alpha 4): involved in, IMP PMID:8670837; IMP PMID:9295311
- gpbA (G protein b): involved in, IMP PMID:9295311
- mekA (MAP kinase kinase): involved in, IMP PMID:12062087
- mkkA (F-box-containing protein): involved in, IEA
- pkaC (PKA family protein kinase): involved in, IMP PMID:9020088
- rasC (Ras GTPase): involved in, IMP PMID:15878331
- rgaA (IQGAP-related protein): involved in, IMP PMID:9020088

Genes annotated directly: involved in, IBA (5):
- DDB_G0291918 (hypothetical protein)
- DDB_G0270146 (protein kinase, STE group)
- sepA (armadillo repeat-containing protein)
- nek4 (NEK family protein kinase)
- DDB_G0284251 (protein kinase, STE group)

Further genes annotated to more specific terms (5):
carA-1, carA-2, erkA, erkB, rasD
